Organism: Homo sapiens
Source: miEAA, miRPathDB GO Biological process mature

microRNAs (7):
hsa-miR-410-3p hsa-miR-29a-3p hsa-miR-26a-5p hsa-miR-155-5p hsa-miR-29b-3p hsa-miR-21-5p hsa-miR-27a-3p

microRNA set: beta-catenin destruction complex assembly
